# phosphatidylserine binding

Organism: Xenopus laevis
Source: Gene Ontology annotations
Aspect: molecular function
Evidence codes: ISS sequence or structural similarity

Binding to phosphatidylserine, a class of glycophospholipids in which a phosphatidyl group is esterified to the hydroxyl group of L-serine.

Genes annotated directly (1):
- trim72.L (tripartite motif containing 72, E3 ubiquitin protein ligase L homeolog): enables, ISS

Identifier: GO:0001786
Parent terms: is a phospholipid binding; is a anion binding; is a modified amino acid binding
